Recession
Homo sapiens, Harmonizome dataset DisGeNET Gene-Disease Associations

Link: https://www.disgenet.org/browser/0/1/0/C0333047
Set type: disease
Association: gene-disease associations curated from genetic association studies
Measurement: genetic association by data aggregation from genome-wide association and other genetic association studies

Genes (13):
DESI1 SLC35G1 DHDDS SGCD PLXNA2 CHPT1 LCT GOPC FLT4 EGFR SNAP25 PKD2L1 FBLIM1
